Decreased tendon reflex
Homo sapiens, Enrichr library DisGeNET

Set type: genes associated with a disease
Resource: https://www.disgenet.org

Genes (194):
ABCA1 ABHD12 ACO2 ACTA1 ALDH5A1 APTX AR ARSA ATP6AP2 ATP7A ATXN1 ATXN2 B3GALNT2 B4GAT1 BAG3 BICD2 BSND C19orf12 CACNA1S CHCHD10 CHMP2B CLCNKA CLCNKB CNTNAP2 COASY
COL4A1 COX6A1 CRPPA DAG1 DARS2 DCAF8 DEAF1 DGUOK DMD DNAJB2 DNAJC6 DNM2 DNMT1 DYNC1H1 EGR2 ELOVL4 ELP1 ERCC2 ERCC6 FBN1 FGD4 FHL1 FIG4 FKRP FKTN
FLII FLNC FMR1 FOXRED1 FUS GABRA3 GARS1 GDAP1 GJB1 GNB4 HK1 HSPB1 HSPB8 HSPG2 IARS2 IGHMBP2 INF2 IQSEC2 KARS1 KCND3 KCNJ18 KIAA0586 KIF1A KIF1B KLC2
KY LARGE1 LITAF LMNA LPIN1 LRP4 LRSAM1 LY6E LYST MED25 MEGF10 MFN2 MGME1 MME MPV17 MPZ MRE11 MT-TW MTPAP MYH14 MYOT NAGLU NDRG1 NDUFA1 NDUFA11
NDUFAF1 NDUFAF2 NDUFAF3 NDUFAF4 NDUFAF5 NDUFB3 NDUFB9 NDUFS1 NDUFS2 NDUFS3 NDUFS4 NDUFS6 NDUFV1 NDUFV2 NEB NEFH NEFL NUBPL PEX1 PEX12 PEX2 PEX5 PEX7 PHYH PIGG
PIGN PIK3R5 PMM2 PMP22 PNPLA6 PNPT1 POLG POMGNT1 POMGNT2 POMK POMT1 POMT2 PRX PSAP PYROXD1 RAB7A RAI1 RAX2 REEP1 RETREG1 RMND1 RNF170 RUBCN RXYLT1 SBF2
SCN9A SCYL1 SELENON SHANK3 SIGMAR1 SLC25A19 SLC25A4 SLC25A46 SLC52A2 SLC52A3 SLC5A7 SMN1 SMPD1 SNIP1 SNX14 SOX10 SPTLC1 SQSTM1 STAC3 SUCLA2 SYNJ1 SYT2 SZT2 TBCK TBK1
TGFB3 TIMMDC1 TMEM126B TMEM240 TPI1 TPM2 TRIM32 TRMT5 TRPV4 TSPYL1 TTR TUBA8 TWNK VAPB VPS13A WDR81 WNK1 WWOX XPA
